PRAMEF22 (Homo sapiens): relations recorded in curated interaction databases

PRAMEF22 interacts with NUDCD2 (BioGRID) [PMID 32665550].